Organism: Homo sapiens
Source: GTRD 20.06 (part 2 of 14)
Method: at least one ChIP-seq meta-cluster of the factor in the promoter, -1000 to +100 bp from the transcription start site

Bound genes, continued:
AC127459.1, AC127496.2, AC127496.3, AC127496.5, AC127496.6, AC127521.1, AC127522.1, AC127537.1, AC128687.2, AC128709.1, AC128709.3, AC129492.2, AC129510.1, AC129915.3, AC130324.1, AC130343.2, AC130371.1, AC130371.2, AC130650.1, AC130710.1, AC130895.1, AC131212.1, AC131235.3, AC131238.1, AC131254.2,
AC131274.1, AC131274.4, AC131934.1, AC131956.2, AC131971.1, AC132216.1, AC132217.1, AC132807.1, AC132872.1, AC132872.2, AC132872.3, AC132938.1, AC133065.1, AC133106.1, AC133528.1, AC133540.1, AC133550.2, AC133550.3, AC133552.5, AC133634.1, AC133794.1, AC133919.1, AC133961.1, AC134043.2, AC134312.1,
AC134312.2, AC134312.3, AC134312.4, AC134312.6, AC134349.1, AC134682.1, AC134772.1, AC134775.1, AC134978.1, AC135012.1, AC135048.2, AC135048.3, AC135050.1, AC135050.3, AC135050.4, AC135050.5, AC135050.6, AC135166.1, AC135178.2, AC135178.4, AC135178.6, AC135279.4, AC135371.1, AC135388.1, AC135457.1,
AC135507.1, AC135782.2, AC135782.3, AC136424.2, AC136475.3, AC136475.4, AC136475.5, AC136475.7, AC136475.8, AC136475.9, AC136628.1, AC136777.1, AC137579.1, AC137579.2, AC137590.2, AC137630.2, AC137630.3, AC137630.4, AC137834.2, AC137894.1, AC137936.1, AC138028.3, AC138028.4, AC138028.5, AC138028.6,
AC138123.1, AC138207.1, AC138207.4, AC138230.1, AC138466.1, AC138466.3, AC138512.1, AC138761.4, AC138811.1, AC138932.2, AC138932.5, AC139100.1, AC139100.2, AC139149.1, AC139493.2, AC139530.1, AC139530.3, AC139718.1, AC139718.2, AC139792.1, AC139795.2, AC139887.1, AC139887.3, AC139887.4, AC140118.1,
AC140725.1, AC142472.1, AC144450.1, AC144831.1, AC144836.1, AC145124.1, AC145207.1, AC145207.2, AC145207.6, AC145207.7, AC145285.2, AC145285.3, AC145285.6, AC145423.2, AC145423.3, AC147067.1, AC147067.2, AC147651.3, AC211433.2, AC211476.2, AC231533.1, AC233280.1, AC233701.1, AC233702.7, AC233702.9,
AC233728.1, AC233976.1, AC233992.1, AC233992.3, AC234772.2, AC234775.3, AC234917.1, AC239799.1, AC239800.2, AC239803.1, AC239868.3, AC241644.3, AC242022.1, AC242426.2, AC242426.3, AC242842.1, AC243547.2, AC243571.2, AC243585.2, AC243773.1, AC243829.1, AC243830.3, AC243960.1, AC243960.3, AC243965.2,
AC243967.3, AC244034.2, AC244090.3, AC244453.2, AC244517.11, AC244517.4, AC244517.7, AC244517.9, AC245014.1, AC245014.3, AC245036.5, AC245041.2, AC245052.1, AC245060.2, AC245140.1, AC245140.2, AC245164.1, AC245427.1, AC245519.1, AC245519.2, AC245884.1, AC245884.8, AC246787.2, AC247036.1, AC253536.3,
AC254629.1, AC254633.1, ACAA1, ACAA2, ACAA2P1, ACACA, ACACB, ACAD10, ACAD11, ACAD8, ACAD9, ACADL, ACADM, ACADS, ACADSB, ACADVL, ACAN, ACAP1, ACAP2, ACAP3, ACAT1, ACAT2, ACBD3, ACBD4, ACBD5,
ACBD7, ACCS, ACD, ACE, ACE3P, ACER1, ACER2, ACER3, ACHE, ACIN1, ACKR1, ACKR2, ACKR3, ACKR5, ACLY, ACNATP, ACO1, ACO2, ACOD1, ACOT11, ACOT12, ACOT13, ACOT2, ACOT6, ACOT7,
ACOT8, ACOT9, ACOX1, ACOX2, ACOX3, ACOXL, ACOXL-AS1, ACP1, ACP2, ACP3, ACP4, ACP5, ACP6, ACP7, ACR, ACRBP, ACRP1, ACRV1, ACSBG1, ACSBG2, ACSF2, ACSF3, ACSL1, ACSL3, ACSL4,
ACSL5, ACSL6, ACSL6-AS1, ACSM1, ACSM3, ACSS1, ACSS2, ACSS3, ACTA1, ACTA2, ACTA2-AS1, ACTB, ACTBL2, ACTBP1, ACTBP12, ACTBP14, ACTE1P, ACTG1, ACTG1P14, ACTG1P16, ACTG1P19, ACTG1P23, ACTG1P25, ACTG2, ACTL10,
ACTL6A, ACTL6B, ACTL8, ACTMAP, ACTN1, ACTN1-DT, ACTN2, ACTN3, ACTN4, ACTP1, ACTR10, ACTR1A, ACTR1AP1, ACTR1B, ACTR2, ACTR3, ACTR3B, ACTR3C, ACTR5, ACTR6, ACTR8, ACTRT2, ACTRT3, ACVR1, ACVR1B,
ACVR1C, ACVR2A, ACVR2B, ACVR2B-AS1, ACVRL1, ACY1, ACY3, ACYP1, ACYP2, AD000671.3, ADA, ADA2, ADAD1, ADAD2, ADAD2-AS1, ADAM10, ADAM11, ADAM12, ADAM15, ADAM17, ADAM18, ADAM19, ADAM1B, ADAM2, ADAM22,
ADAM23, ADAM24P, ADAM28, ADAM29, ADAM30, ADAM32, ADAM33, ADAM3A, ADAM5, ADAM6, ADAM7, ADAM8, ADAM9, ADAMDEC1, ADAMTS1, ADAMTS10, ADAMTS12, ADAMTS13, ADAMTS14, ADAMTS15, ADAMTS16, ADAMTS16-AS1, ADAMTS16-DT, ADAMTS17, ADAMTS18,
ADAMTS19, ADAMTS2, ADAMTS20, ADAMTS3, ADAMTS4, ADAMTS5, ADAMTS6, ADAMTS7, ADAMTS7P1, ADAMTS7P3, ADAMTS7P4, ADAMTS9, ADAMTS9-AS1, ADAMTS9-AS2, ADAMTSL1, ADAMTSL2, ADAMTSL3, ADAMTSL4, ADAMTSL4-AS2, ADAMTSL5, ADAP1, ADAP2, ADAR, ADARB1, ADARB2,
ADARB2-AS1, ADAT1, ADAT2, ADAT3, ADCK1, ADCK2, ADCK5, ADCY1, ADCY10P1, ADCY2, ADCY3, ADCY4, ADCY5, ADCY6, ADCY6-DT, ADCY7, ADCY8, ADCY9, ADCYAP1, ADCYAP1R1, ADD1, ADD2, ADD3, ADD3-AS1, ADGB,
ADGB-DT, ADGRA1, ADGRA2, ADGRA3, ADGRA3P1, ADGRB1, ADGRB2, ADGRB3, ADGRD1, ADGRD2, ADGRE1, ADGRE2, ADGRE3, ADGRE5, ADGRF3, ADGRF5, ADGRG1, ADGRG3, ADGRG4, ADGRG5, ADGRG6, ADGRG7, ADGRL1, ADGRL1-AS1, ADGRL2,
ADGRL3, ADGRL4, ADGRV1, ADH1B, ADH1C, ADH5, ADH5P3, ADH7, ADHFE1, ADI1, ADI1P3, ADIG, ADIPOR1, ADIPOR2, ADIRF, ADISSP, ADK, ADM, ADM2, ADM5, ADNP, ADNP-AS1, ADNP2, ADO, ADORA1,
ADORA2A, ADORA2A-AS1, ADORA2B, ADORA3, ADPGK, ADPGK-AS1, ADPRH, ADPRHL1, ADPRM, ADPRS, ADRA1A, ADRA1B, ADRA1D, ADRA2A, ADRA2B, ADRA2C, ADRB1, ADRB2, ADRB3, ADRM1, ADSL, ADSS1, ADSS2, ADTRP, AEBP1,
AEBP2, AEN, AF001548.1, AF001548.2, AF038458.2, AF064858.3, AF064860.1, AF067845.1, AF067845.4, AF067845.5, AF106564.1, AF107885.2, AF111167.1, AF111169.1, AF111169.2, AF111169.3, AF121898.1, AF127577.3, AF127936.1, AF129075.2, AF129408.1, AF131216.4, AF181450.1, AF186192.1, AF186192.3,
AF213884.3, AF230666.2, AF233439.2, AF235103.1, AF241725.1, AF274854.1, AF279873.3, AFAP1, AFAP1-AS1, AFAP1L1, AFAP1L2, AFDN, AFF1, AFF2, AFF3, AFF4, AFF4-DT, AFG1L, AFG2A, AFG2B, AFG3L1P, AFG3L2, AFM, AFMID, AFP,
AFTPH, AGA, AGAP1, AGAP12P, AGAP2, AGAP2-AS1, AGAP3, AGAP5, AGBL1, AGBL2, AGBL3, AGBL4, AGBL4-AS1, AGBL5, AGBL5-AS1, AGER, AGFG1, AGFG2, AGGF1, AGGF1P6, AGGF1P7, AGGF1P8, AGK, AGK-DT, AGL,
AGMAT, AGMO, AGO1, AGO2, AGO3, AGO4, AGPAT1, AGPAT2, AGPAT3, AGPAT4, AGPAT4-IT1, AGPAT5, AGPS, AGPS-DT, AGR2, AGR3, AGRN, AGRP, AGT, AGTPBP1, AGTR1, AGTRAP, AGXT, AGXT2, AHCTF1,
AHCY, AHCYL1, AHCYL2, AHCYP3, AHCYP4, AHDC1, AHI1, AHI1-DT, AHNAK, AHNAK2, AHR, AHRR, AHSA1, AHSA2P, AHSP, AICDA, AIDA, AIF1, AIF1L, AIFM1, AIFM1P1, AIFM2, AIFM3, AIG1, AIG1P1,
AIM2, AIMP1, AIMP2, AIP, AIPL1, AIRE, AIRIM, AIRN, AJ003147.1, AJ003147.2, AJ009632.1, AJ009632.2, AJ011931.1, AJ239328.1, AJAP1, AJM1, AJUBA, AK1, AK2, AK3, AK3P3, AK3P4, AK4, AK4P5, AK5,
AK6, AK7, AK8, AK9, AKAIN1, AKAP1, AKAP1-DT, AKAP10, AKAP11, AKAP12, AKAP13, AKAP17A, AKAP19, AKAP2, AKAP3, AKAP5, AKAP6, AKAP7, AKAP8, AKAP8L, AKAP9, AKIP1, AKIRIN1, AKIRIN2, AKNA,
AKNAD1, AKR1A1, AKR1B1, AKR1B10P2, AKR1B15, AKR1B1P1, AKR1C2, AKR1C3, AKR1C7P, AKR1D1, AKR1E2, AKR7A2, AKR7L, AKT1, AKT1S1, AKT2, AKT3, AKTIP, AL008635.1, AL008636.1, AL008718.2, AL008721.2, AL008723.1, AL008729.2, AL008733.1,
AL009181.1, AL020994.1, AL020996.1, AL020996.3, AL020997.2, AL021391.1, AL021393.1, AL021408.1, AL021578.1, AL021707.1, AL021707.3, AL021707.5, AL021707.6, AL021707.7, AL021707.8, AL021878.2, AL022067.1, AL022100.2, AL022157.1, AL022310.1, AL022313.2, AL022313.4, AL022315.1, AL022322.1, AL022323.2,
AL022323.4, AL022323.5, AL022324.3, AL022328.1, AL022328.3, AL022329.3, AL023581.2, AL023584.2, AL023653.1, AL023693.1, AL023803.3, AL023806.1, AL023881.1, AL024474.2, AL031056.1, AL031056.2, AL031118.1, AL031123.2, AL031186.1, AL031274.1, AL031280.1, AL031283.3, AL031428.1, AL031429.2, AL031432.3,
AL031587.2, AL031587.4, AL031593.1, AL031595.2, AL031595.3, AL031598.1, AL031600.3, AL031665.2, AL031666.3, AL031668.1, AL031674.1, AL031705.1, AL031709.1, AL031710.2, AL031714.1, AL031716.1, AL031717.1, AL031733.2, AL031768.1, AL031773.1, AL031848.1, AL031848.2, AL031963.1, AL031985.3, AL033384.1,
AL033528.2, AL034374.1, AL034376.2, AL034428.1, AL034548.1, AL034550.1, AL035071.2, AL035078.2, AL035078.3, AL035250.2, AL035404.2, AL035420.1, AL035420.3, AL035425.2, AL035427.1, AL035458.2, AL035541.1, AL035696.1, AL035701.1, AL049552.1, AL049569.1, AL049597.2, AL049612.1, AL049629.1, AL049651.2,
AL049748.1, AL049775.2, AL049780.2, AL049796.1, AL049812.2, AL049833.2, AL049840.4, AL049840.5, AL049840.6, AL049870.3, AL049871.1, AL049874.3, AL050338.1, AL050343.2, AL050344.1, AL050403.2, AL078581.3, AL078581.4, AL078590.1, AL078604.2, AL078605.1, AL078612.1, AL080251.1, AL080276.2, AL080316.1,
AL096677.2, AL096701.3, AL096828.1, AL096828.2, AL096869.3, AL109614.1, AL109659.2, AL109741.3, AL109811.1, AL109811.2, AL109811.4, AL109837.2, AL109923.1, AL109936.2, AL109945.1, AL109976.1, AL110503.1, AL117328.2, AL117332.1, AL117335.1, AL117336.1, AL117348.1, AL117350.1, AL117378.2, AL117379.1,
AL118508.2, AL118522.1, AL118558.3, AL121578.3, AL121612.1, AL121672.1, AL121672.3, AL121759.2, AL121760.1, AL121761.1, AL121772.3, AL121796.1, AL121820.2, AL121829.2, AL121845.4, AL121885.3, AL121890.3, AL121890.5, AL121892.1, AL121894.2, AL121895.2, AL121901.1, AL121904.1, AL121906.1, AL121917.2,
AL121944.1, AL121970.1, AL121985.1, AL121987.1, AL121988.1, AL121992.2, AL121992.3, AL122008.1, AL122125.1, AL132642.1, AL132655.3, AL132656.3, AL132711.1, AL132712.1, AL132796.1, AL132801.1, AL132855.1, AL132857.1, AL132989.1, AL133163.2, AL133232.1, AL133240.1, AL133243.1, AL133245.1, AL133255.1,
AL133268.2, AL133268.3, AL133297.1, AL133304.1, AL133304.2, AL133330.1, AL133343.1, AL133346.1, AL133353.1, AL133355.1, AL133368.2, AL133372.2, AL133387.1, AL133396.2, AL133406.3, AL133410.2, AL133453.1, AL133467.2, AL133492.1, AL133499.1, AL133551.1, AL135786.2, AL135818.1, AL135818.2, AL135878.1,
AL135902.2, AL135905.1, AL135910.1, AL135923.1, AL135960.1, AL135999.3, AL136090.1, AL136114.1, AL136115.1, AL136115.2, AL136131.2, AL136131.3, AL136141.1, AL136172.1, AL136181.1, AL136295.6, AL136301.1, AL136304.1, AL136307.1, AL136309.4, AL136322.1, AL136360.2, AL136361.1, AL136368.1, AL136369.2,
AL136537.1, AL136980.1, AL136982.2, AL136982.7, AL136985.2, AL137002.1, AL137009.1, AL137024.1, AL137027.1, AL137060.3, AL137071.1, AL137078.1, AL137078.2, AL137141.1, AL137779.1, AL137796.1, AL137798.1, AL137802.2, AL137804.1, AL137856.1, AL138686.1, AL138760.1, AL138762.1, AL138767.1, AL138831.1,
AL138831.2, AL138885.2, AL138895.1, AL138899.1, AL138916.1, AL138916.2, AL138918.1, AL138955.1, AL138962.1, AL138963.1, AL138966.2, AL138995.1, AL138999.1, AL139021.1, AL139022.2, AL139035.1, AL139099.1, AL139099.4, AL139118.1, AL139120.1, AL139123.1, AL139124.1, AL139130.1, AL139142.1, AL139161.1,
AL139193.1, AL139241.1, AL139246.1, AL139246.4, AL139246.5, AL139254.1, AL139280.1, AL139286.2, AL139287.1, AL139288.1, AL139350.1, AL139383.1, AL139384.2, AL139393.2, AL139412.1, AL139420.2, AL139424.1, AL139807.1, AL157371.1, AL157392.3, AL157392.4, AL157392.5, AL157400.3, AL157400.5, AL157413.1,
AL157414.1, AL157414.2, AL157709.1, AL157762.1, AL157786.1, AL157813.1, AL157817.1, AL157832.2, AL157871.2, AL157871.6, AL157888.1, AL157904.1, AL157944.1, AL158032.2, AL158055.1, AL158071.4, AL158147.1, AL158151.3, AL158151.4, AL158152.2, AL158163.1, AL158163.2, AL158166.1, AL158207.2, AL158211.2,
AL158211.3, AL158211.4, AL158801.3, AL158817.1, AL158832.1, AL158835.2, AL158847.1, AL159153.1, AL159169.3, AL160004.1, AL160006.1, AL160290.1, AL160291.1, AL160313.1, AL160396.1, AL160408.2, AL160408.4, AL160411.1, AL161421.1, AL161638.1, AL161640.1, AL161645.1, AL161668.1, AL161668.4, AL161669.1,
AL161669.3, AL161729.1, AL161729.2, AL161734.1, AL161747.2, AL161756.1, AL161757.2, AL161757.5, AL161772.1, AL161782.1, AL161785.3, AL161793.1, AL161896.1, AL161937.1, AL162151.1, AL162171.1, AL162231.2, AL162258.2, AL162274.1, AL162274.2, AL162311.1, AL162311.3, AL162386.2, AL162391.1, AL162394.1,
AL162400.2, AL162412.1, AL162424.1, AL162426.1, AL162430.2, AL162431.1, AL162497.1, AL162591.2, AL162595.2, AL162713.1, AL162724.1, AL162741.1, AL162742.1, AL163953.1, AL163973.3, AL352984.1, AL353052.2, AL353152.1, AL353581.1, AL353593.1, AL353608.1, AL353622.2, AL353651.1, AL353658.2, AL353681.1,
AL353699.1, AL353708.1, AL353708.3, AL353732.1, AL353771.1, AL353780.1, AL353801.1, AL353801.3, AL353803.2, AL353803.4, AL353811.1, AL353813.1, AL354674.1, AL354707.1, AL354718.2, AL354726.1, AL354754.1, AL354794.1, AL354811.1, AL354813.1, AL354824.1, AL354836.1, AL354861.3, AL354892.1, AL354892.2,
AL354919.2, AL354956.1, AL354984.2, AL355001.2, AL355073.1, AL355075.3, AL355075.4, AL355076.2, AL355102.5, AL355140.1, AL355297.2, AL355297.3, AL355303.1, AL355306.2, AL355310.3, AL355314.1, AL355376.1, AL355472.2, AL355482.1, AL355482.2, AL355483.1, AL355483.2, AL355490.2, AL355537.1, AL355596.1,
AL355607.1, AL355773.1, AL355803.1, AL355810.1, AL355816.2, AL355870.1, AL355974.1, AL356017.1, AL356019.1, AL356055.1, AL356108.1, AL356218.1, AL356299.2, AL356309.1, AL356310.1, AL356311.1, AL356414.1, AL356441.1, AL356481.2, AL356481.3, AL356488.2, AL356489.1, AL356489.2, AL356652.1, AL356740.1,
AL356740.3, AL356752.1, AL356859.1, AL356966.1, AL357033.1, AL357033.3, AL357052.1, AL357054.3, AL357054.4, AL357078.1, AL357127.1, AL357140.2, AL357314.1, AL357518.1, AL357558.1, AL357673.2, AL357793.1, AL357874.2, AL358115.1, AL358292.1, AL358334.3, AL358394.1, AL358452.1, AL358472.4, AL358473.1,
AL358613.2, AL358781.1, AL358790.1, AL358876.2, AL358933.1, AL358972.1, AL359081.1, AL359091.5, AL359182.1, AL359232.1, AL359237.1, AL359258.2, AL359317.1, AL359397.1, AL359502.1, AL359532.1, AL359551.1, AL359636.1, AL359649.1, AL359682.1, AL359710.1, AL359711.2, AL359752.1, AL359764.1, AL359851.1,
AL359878.1, AL359915.1, AL359921.2, AL359979.1, AL360012.1, AL360091.1, AL360091.2, AL360091.3, AL360157.1, AL360169.1, AL360181.2, AL360182.2, AL360268.1, AL360270.1, AL360270.2, AL360270.3, AL365181.1, AL365181.3, AL365181.4, AL365204.2, AL365273.1, AL365295.1, AL365330.1, AL365356.3, AL365356.4,
AL365436.2, AL390037.1, AL390066.1, AL390195.1, AL390195.2, AL390254.1, AL390294.1, AL390718.1, AL390719.2, AL390728.5, AL390760.1, AL390763.1, AL390778.2, AL390786.1, AL390816.1, AL390816.2, AL390860.1, AL390866.1, AL390961.1, AL390961.2, AL391069.3, AL391095.3, AL391097.2, AL391119.1, AL391261.2,
AL391261.4, AL391262.1, AL391335.1, AL391421.1, AL391422.3, AL391497.1, AL391704.2, AL391834.1, AL391834.2, AL391863.2, AL391869.1, AL391987.1, AL392046.1, AL392086.1, AL392089.1, AL392172.1, AL392183.1, AL441943.2, AL442125.1, AL442125.2, AL442128.2, AL442638.1, AL445183.1, AL445190.1, AL445223.1,
AL445228.1, AL445248.1, AL445288.1, AL445309.1, AL445423.1, AL445471.2, AL445490.1, AL445493.2, AL445531.1, AL445623.1, AL445645.1, AL445647.1, AL445685.1, AL445933.2, AL449266.1, AL449423.1, AL450263.1, AL450267.1, AL450306.1, AL450313.1, AL450322.1, AL450344.1, AL450344.2, AL450344.3, AL450345.1,
AL450468.1, AL450468.2, AL450469.1, AL450990.1, AL450992.1, AL451007.2, AL451042.1, AL451049.1, AL451069.2, AL451070.1, AL451081.1, AL451085.1, AL451164.1, AL499627.1, AL500522.1, AL512288.1, AL512380.1, AL512380.2, AL512408.1, AL512488.1, AL512506.1, AL512598.1, AL512604.3, AL512625.2, AL512652.1,
AL512785.1, AL512791.1, AL513122.2, AL513128.1, AL513190.1, AL513211.1, AL513285.1, AL513304.1, AL513314.1, AL513314.2, AL513320.1, AL513321.2, AL513324.1, AL513327.1, AL513412.1, AL513478.2, AL513523.3, AL513542.1, AL583722.1, AL583722.2, AL583722.3, AL583722.4, AL583810.3, AL583839.1, AL583852.1,
AL583859.1, AL589739.1, AL589765.2, AL589765.6, AL589843.1, AL589923.1, AL589935.1, AL589990.1, AL590068.1, AL590068.2, AL590302.1, AL590438.1, AL590490.1, AL590560.2, AL590644.1, AL590666.3, AL590705.1, AL590714.1, AL590787.1, AL590822.1, AL590822.2, AL590867.1, AL591030.1, AL591167.1, AL591222.1,
AL591623.1, AL591643.1, AL591721.1, AL591845.1, AL591848.3, AL591848.4, AL591895.1, AL592071.1, AL592078.1, AL592114.3, AL592146.1, AL592148.3, AL592166.1, AL592211.1, AL592295.4, AL592402.1, AL592424.1, AL592430.1, AL592430.2, AL592431.1, AL592431.2, AL592464.1, AL592464.2, AL592466.1, AL592494.2,
AL596087.3, AL596094.1, AL596188.1, AL596202.1, AL596223.2, AL596244.1, AL596442.2, AL603756.1, AL603832.1, AL603839.1, AL603839.2, AL603962.1, AL606468.1, AL606491.1, AL606519.1, AL606537.1, AL606760.2, AL606970.1, AL606970.2, AL611929.1, AL627171.1, AL645465.1, AL645608.1, AL645608.2, AL645608.4,
AL645608.5, AL645608.7, AL645608.8, AL645924.1, AL645939.4, AL645941.1, AL645941.3, AL662791.1, AL662844.4, AL663074.1, AL669970.1, AL669970.2, AL670729.2, AL671710.1, AL672277.1, AL683813.1, AL683887.1, AL691403.2, AL691432.2, AL691459.1, AL691482.3, AL713866.1, AL713923.1, AL713965.1, AL731555.1,
AL731563.2, AL731571.1, AL731577.2, AL732292.2, AL732314.4, AL732314.6, AL732437.1, AL772155.1, AL772202.1, AL807740.1, AL807752.2, AL807752.3, AL807752.5, AL807757.2, AL807761.3, AL844908.2, AL928654.2, AL929236.1, ALAD, ALAS1, ALB, ALCAM, ALDH16A1, ALDH18A1, ALDH1A1,
ALDH1A2, ALDH1A3, ALDH1A3-AS1, ALDH1B1, ALDH1L1, ALDH1L1-AS1, ALDH1L1-AS2, ALDH1L2, ALDH2, ALDH3A1, ALDH3A2, ALDH3B1, ALDH3B2, ALDH4A1, ALDH5A1, ALDH6A1, ALDH7A1, ALDH8A1, ALDH9A1, ALDOA, ALDOC, ALG1, ALG10, ALG10B, ALG11,
ALG12, ALG13, ALG14, ALG1L10P, ALG1L1P, ALG1L2, ALG1L9P, ALG2, ALG3, ALG5, ALG6, ALG8, ALG9, ALK, ALKAL1, ALKAL2, ALKBH1, ALKBH2, ALKBH3, ALKBH3-AS1, ALKBH4, ALKBH5, ALKBH6, ALKBH7, ALKBH8,
ALLC, ALMS1, ALMS1-IT1, ALMS1P1, ALOX12, ALOX12B, ALOX12P2, ALOX15, ALOX15B, ALOX15P2, ALOX5, ALOX5AP, ALOXE3, ALPG, ALPK1, ALPK2, ALPK2-AS1, ALPK3, ALPL, ALPP, ALS2, ALS2CL, ALX1, ALX4, ALYREF,
AMACR, AMANZI, AMBP, AMBRA1, AMD1, AMDHD1, AMDHD2, AMER1, AMER2, AMER3, AMFR, AMH, AMHR2, AMIGO1, AMIGO2, AMIGO3, AMMECR1, AMMECR1L, AMMECR1LP1, AMN, AMN1, AMN1-AS1, AMOT, AMOTL1, AMOTL2,
AMPD2, AMPD3, AMPH, AMT, AMY2B, AMZ1, AMZ2, AMZ2P1, ANAPC1, ANAPC10, ANAPC11, ANAPC13, ANAPC15, ANAPC16, ANAPC2, ANAPC4, ANAPC5, ANAPC7, ANG, ANGEL1, ANGEL2, ANGPT1, ANGPT4, ANGPTL1, ANGPTL2,
ANGPTL3, ANGPTL4, ANGPTL6, ANGPTL8, ANHX, ANK1, ANK2, ANK3, ANKAR, ANKDD1A, ANKDD1B, ANKEF1, ANKFN1, ANKFY1, ANKH, ANKHD1, ANKHD1-DT, ANKHD1-EIF4EBP3, ANKIB1, ANKK1, ANKLE1, ANKLE2, ANKMY1, ANKMY2, ANKRA2,
ANKRD1, ANKRD10, ANKRD11, ANKRD11-AS2, ANKRD11-AS3, ANKRD11-DT, ANKRD12, ANKRD13A, ANKRD13B, ANKRD13C, ANKRD13C-DT, ANKRD13D, ANKRD16, ANKRD17, ANKRD17-DT, ANKRD18B, ANKRD19P, ANKRD2, ANKRD20A1, ANKRD20A11P, ANKRD20A18P, ANKRD20A3P, ANKRD20A5P, ANKRD20A8P, ANKRD22,
ANKRD23, ANKRD24, ANKRD26, ANKRD26P3, ANKRD26P4, ANKRD27, ANKRD28, ANKRD29, ANKRD30A, ANKRD30B, ANKRD31, ANKRD33, ANKRD33B, ANKRD33BP1, ANKRD34A, ANKRD34B, ANKRD34C-AS1, ANKRD35, ANKRD36, ANKRD36B, ANKRD36BP2, ANKRD36C, ANKRD37, ANKRD39, ANKRD40,
ANKRD42, ANKRD42-DT, ANKRD44, ANKRD44-AS1, ANKRD45, ANKRD46, ANKRD49, ANKRD50, ANKRD52, ANKRD53, ANKRD54, ANKRD55, ANKRD55-AS1, ANKRD6, ANKRD60, ANKRD62, ANKRD62P1, ANKRD63, ANKRD65, ANKRD66, ANKRD7, ANKRD9, ANKS1A, ANKS1B, ANKS3,
ANKS6, ANKUB1, ANKZF1, ANLN, ANO1, ANO10, ANO2, ANO3, ANO4, ANO6, ANO7, ANO8, ANO9, ANOS1, ANP32A, ANP32B, ANP32BP1, ANP32E, ANPEP, ANTKMT, ANTXR1, ANTXR2, ANTXRL, ANXA1, ANXA11,
ANXA13, ANXA2, ANXA2R, ANXA2R-AS1, ANXA3, ANXA4, ANXA5, ANXA6, ANXA7, ANXA8, ANXA8L1, ANXA9, AOAH, AOAH-IT1, AOC1, AOC2, AOC3, AOC4P, AOPEP, AOX1, AOX2P, AP000146.1, AP000235.1, AP000254.2, AP000282.1,
AP000317.1, AP000345.2, AP000347.2, AP000350.5, AP000350.6, AP000355.1, AP000402.1, AP000424.2, AP000439.3, AP000477.1, AP000477.2, AP000487.2, AP000547.3, AP000640.1, AP000654.1, AP000688.3, AP000692.1, AP000692.2, AP000721.2, AP000722.1, AP000753.1, AP000755.1, AP000755.2, AP000757.2, AP000769.2,
AP000777.1, AP000777.2, AP000781.1, AP000785.1, AP000786.1, AP000808.1, AP000821.1, AP000842.1, AP000864.1, AP000879.2, AP000892.1, AP000894.3, AP000894.4, AP000911.1, AP000915.1, AP000919.4, AP000936.1, AP000941.1, AP000944.1, AP000997.3, AP001007.2, AP001020.3, AP001029.1, AP001046.1, AP001062.1,
AP001062.2, AP001062.3, AP001063.1, AP001094.1, AP001094.2, AP001099.1, AP001107.2, AP001107.3, AP001107.4, AP001107.5, AP001107.6, AP001109.1, AP001116.1, AP001120.1, AP001157.1, AP001160.2, AP001160.3, AP001172.2, AP001178.1, AP001178.3, AP001180.2, AP001180.4, AP001189.4, AP001189.5, AP001198.2,
AP001266.1, AP001266.2, AP001267.1, AP001267.2, AP001267.4, AP001269.4, AP001330.4, AP001350.1, AP001360.1, AP001363.2, AP001372.1, AP001381.1, AP001412.1, AP001429.1, AP001432.1, AP001434.1, AP001437.1, AP001439.1, AP001442.1, AP001453.1, AP001453.2, AP001458.1, AP001469.1, AP001469.2, AP001469.3,
AP001476.1, AP001476.2, AP001476.3, AP001486.2, AP001496.1, AP001496.2, AP001527.1, AP001596.1, AP001619.1, AP001625.1, AP001625.2, AP001626.1, AP001628.1, AP001628.2, AP001652.1, AP001775.2, AP001893.3, AP001922.6, AP001972.1, AP001972.2, AP001972.4, AP001978.1, AP002336.1, AP002340.1, AP002358.1,
AP002360.2, AP002383.2, AP002433.1, AP002439.1, AP002478.2, AP002505.1, AP002770.1, AP002802.1, AP002807.1, AP002815.1, AP002856.3, AP002892.2, AP002893.1, AP003027.1, AP003031.1, AP003043.1, AP003059.2, AP003064.1, AP003064.2, AP003068.1, AP003068.3, AP003071.1, AP003071.3, AP003071.4, AP003096.1,
AP003100.1, AP003119.1, AP003119.3, AP003121.1, AP003170.3, AP003174.1, AP003306.2, AP003354.2, AP003355.2, AP003419.2, AP003419.3, AP003438.1, AP003465.2, AP003472.2, AP003476.1, AP003486.1, AP003498.1, AP003550.1, AP003555.1, AP003555.2, AP003559.1, AP003680.1, AP003692.1, AP003717.1, AP003718.1,
AP003774.1, AP003785.1, AP003900.1, AP003969.1, AP004550.1, AP004609.1, AP004609.3, AP005120.1, AP005121.2, AP005131.2, AP005131.3, AP005131.4, AP005131.6, AP005131.7, AP005136.3, AP005137.2, AP005202.1, AP005262.2, AP005264.1, AP005264.3, AP005264.4, AP005273.1, AP005329.3, AP005432.1, AP005432.2,
AP005436.2, AP005482.2, AP005899.1, AP005901.2, AP006287.2, AP006333.1, AP006545.1, AP006547.1, AP006587.1, AP006621.1, AP006621.4, AP006623.1, AP006748.1, AP007216.1, AP007216.2, AP1AR, AP1B1, AP1B1P1, AP1G1, AP1G2, AP1G2-AS1, AP1M1, AP1M2, AP1S1, AP1S2,
AP1S3, AP2A1, AP2A2, AP2B1, AP2B1P1, AP2M1, AP2S1, AP3B1, AP3B2, AP3D1, AP3M1, AP3M2, AP3S1, AP3S1P1, AP3S2, AP4B1, AP4E1, AP4M1, AP4S1, AP5B1, AP5M1, AP5S1, AP5Z1, APAF1, APBA1,
APBA2, APBA3, APBB1, APBB1IP, APBB2, APBB3, APC, APC2, APCDD1, APCDD1L-DT, APCS, APEH, APELA, APEX1, APEX2, APH1A, APH1B, API5, APIP, APLF, APLN, APLNR, APLP1, APLP2, APMAP,
APOA1, APOA2, APOA5, APOB, APOBEC1, APOBEC2, APOBEC3A, APOBEC3B, APOBEC3C, APOBEC3D, APOBEC3F, APOBEC3G, APOBEC3H, APOBR, APOC1, APOC1P1, APOC2, APOC3, APOC4, APOD, APOE, APOH, APOL1, APOL2, APOL3,
APOL4, APOL6, APOLD1, APOLTP, APOM, APOO, APOOL, APOOP2, APP, APP-DT, APPBP2, APPL1, APPL2, APRG1, APRT, APTR, APTX, AQP1, AQP10, AQP11, AQP3, AQP4, AQP4-AS1, AQP5, AQP5-AS1,
AQP6, AQP7, AQP8, AQR, AR, ARAF, ARAP1, ARAP2, ARAP2-AS1, ARAP3, ARB2A, ARC, ARCN1, AREG, AREL1, ARF1, ARF3, ARF4, ARF5, ARF6, ARFGAP1, ARFGAP2, ARFGAP3, ARFGEF1, ARFGEF1-DT,
ARFGEF2, ARFGEF3, ARFIP1, ARFIP2, ARFRP1, ARG2, ARGLU1, ARHGAP1, ARHGAP10, ARHGAP11A, ARHGAP11B-DT, ARHGAP12, ARHGAP15, ARHGAP17, ARHGAP18, ARHGAP19, ARHGAP19-SLIT1, ARHGAP20, ARHGAP21, ARHGAP22, ARHGAP23, ARHGAP24, ARHGAP25, ARHGAP26, ARHGAP26-AS1,
ARHGAP27, ARHGAP27P1-BPTFP1-KPNA2P3, ARHGAP28, ARHGAP29, ARHGAP29-AS1, ARHGAP30, ARHGAP31, ARHGAP31-AS1, ARHGAP32, ARHGAP33, ARHGAP35, ARHGAP36, ARHGAP39, ARHGAP4, ARHGAP40, ARHGAP42, ARHGAP42-AS1, ARHGAP44, ARHGAP44-AS1, ARHGAP45, ARHGAP5, ARHGAP6, ARHGAP8, ARHGAP9, ARHGDIA,
ARHGDIB, ARHGDIG, ARHGEF1, ARHGEF10, ARHGEF10L, ARHGEF11, ARHGEF12, ARHGEF15, ARHGEF16, ARHGEF17, ARHGEF17-AS1, ARHGEF18, ARHGEF19, ARHGEF19-AS1, ARHGEF2, ARHGEF2-AS1, ARHGEF2-AS2, ARHGEF25, ARHGEF26, ARHGEF26-AS1, ARHGEF28, ARHGEF3, ARHGEF33, ARHGEF37, ARHGEF38,
ARHGEF38-IT1, ARHGEF39, ARHGEF4, ARHGEF4-AS1, ARHGEF40, ARHGEF6, ARHGEF7, ARHGEF7-AS2, ARHGEF9, ARID1A, ARID1B, ARID2, ARID3A, ARID3B, ARID3C, ARID4A, ARID4B, ARID5A, ARID5B, ARIH1, ARIH2, ARIH2OS, ARK2C, ARK2N, ARL1,
ARL10, ARL11, ARL13B, ARL14, ARL14EP, ARL14EPL, ARL14EPP1, ARL15, ARL16, ARL17A, ARL17B, ARL2, ARL2-SNX15, ARL2BP, ARL2BPP10, ARL2BPP6, ARL3, ARL4A, ARL4C, ARL4D, ARL5A, ARL5AP3, ARL5B, ARL5C, ARL6,
ARL6IP1, ARL6IP4, ARL6IP5, ARL6IP6, ARL8A, ARL8B, ARL8BP1, ARL9, ARLNC1, ARMC1, ARMC10, ARMC12, ARMC2, ARMC3, ARMC5, ARMC6, ARMC7, ARMC8, ARMC9, ARMCX1, ARMCX2, ARMCX3, ARMCX4, ARMCX5, ARMCX5-GPRASP2,
ARMCX6, ARMH1, ARMH3, ARMH4, ARMS2, ARNT, ARNT2, ARNT2-AS3, ARNT2-DT, ARPC1A, ARPC1B, ARPC2, ARPC3, ARPC4, ARPC4-TTLL3, ARPC5, ARPC5L, ARPIN, ARPIN-AP3S2, ARPP19, ARPP21, ARPP21-AS1, ARRB1, ARRB2, ARRDC1,
ARRDC1-AS1, ARRDC2, ARRDC3, ARRDC3-AS1, ARRDC4, ARRDC5, ARSA, ARSB, ARSD, ARSG, ARSI, ARSJ, ARSK, ART1, ART3, ART4, ART5, ARTN, ARV1, ARVCF, ARX, AS3MT, ASAH1, ASAH2B, ASAP1,
ASAP2, ASAP3, ASB1, ASB10, ASB12, ASB13, ASB15, ASB15-AS1, ASB16, ASB16-AS1, ASB18, ASB2, ASB5, ASB6, ASB7, ASB8, ASB9, ASCC1, ASCC2, ASCC3, ASCL1, ASCL2, ASCL3, ASCL4, ASCL5,
ASF1A, ASF1B, ASGR1, ASGR2, ASH1L, ASH2L, ASIC1, ASIC2, ASIC3, ASIC4, ASIP, ASL, ASMER1, ASNS, ASNSD1, ASPA, ASPDH, ASPG, ASPH, ASPHD1, ASPHD2, ASPM, ASPN, ASPNAT, ASPRV1,
ASPSCR1, ASRGL1, ASS1, ASS1P2, ASS1P7, ASTE1, ASTILCS, ASTL, ASTN1, ASTN2, ASXL1, ASXL2, ASXL3, ASZ1, ATAD1, ATAD2, ATAD2B, ATAD3A, ATAD3B, ATAD3C, ATAD5, ATAT1, ATCAY, ATE1, ATF1,
ATF2, ATF3, ATF4, ATF5, ATF6, ATF6-DT, ATF6B, ATF7, ATF7-AS1, ATF7-NPFF, ATF7IP, ATF7IP2, ATG10, ATG101, ATG12, ATG13, ATG14, ATG16L1, ATG16L2, ATG2A, ATG2B, ATG3, ATG4A, ATG4B, ATG4C,
ATG4D, ATG5, ATG7, ATG9A, ATG9B, ATIC, ATL1, ATL2, ATL3, ATM, ATMIN, ATN1, ATOH1, ATOH8, ATOSA, ATOSB, ATOSBP1, ATOX1, ATP10A, ATP10B, ATP10D, ATP11A, ATP11A-AS1, ATP11B, ATP11C,
ATP12A, ATP13A1, ATP13A2, ATP13A3, ATP13A4, ATP13A5, ATP1A1, ATP1A1-AS1, ATP1A2, ATP1A3, ATP1A4, ATP1B1, ATP1B2, ATP1B3, ATP1B4, ATP23, ATP2A1, ATP2A1-AS1, ATP2A2, ATP2A3, ATP2B1, ATP2B1-AS1, ATP2B2, ATP2B3, ATP2B4,
ATP2C1, ATP2C2, ATP4A, ATP4B, ATP5F1A, ATP5F1AP3, ATP5F1B, ATP5F1C, ATP5F1D, ATP5F1E, ATP5IF1, ATP5MC1, ATP5MC2, ATP5MC3, ATP5ME, ATP5MF, ATP5MF-PTCD1, ATP5MFP1, ATP5MFP2, ATP5MG, ATP5MGP3, ATP5MGP7, ATP5MJ, ATP5MK, ATP5PB,
ATP5PBP1, ATP5PD, ATP5PDP1, ATP5PF, ATP5PO, ATP6AP1, ATP6AP1-DT, ATP6AP2, ATP6V0A1, ATP6V0A2, ATP6V0A4, ATP6V0B, ATP6V0C, ATP6V0CP3, ATP6V0D1, ATP6V0D1-DT, ATP6V0D2, ATP6V0E1, ATP6V0E1P1, ATP6V0E2, ATP6V0E2-AS1, ATP6V1A, ATP6V1B1, ATP6V1B1-AS1, ATP6V1B2

Factor: RUNX1 (RUNX family transcription factor 1)
